MP_ABNORMAL_FUNGIFORM_PAPILLAE_MORPHOLOGY
Mus musculus, MSigDB 2026.2.Mm, Mammalian Phenotype Ontology

any structural anomaly of the mushroom-shaped papillae, which have a single taste bud at the tip, located mostly on the dorsal anterior portion of the tongue

Exact source: MP:0006257

Members (5):
- Elp1 (elongator complex protein 1)
- Sox2 (SRY (sex determining region Y)-box 2)
- Bdnf (brain derived neurotrophic factor)
- Egfr (epidermal growth factor receptor)
- Wnt10a (WNT family member 10A)
